Organism: Homo sapiens
Source: Harmonizome dataset Pathway Commons Protein-Protein Interactions
Set type: interacting protein
Association: protein-protein associations from low-throughput or high-throughput protein-protein interaction data
Measurement: association by data aggregation

Genes (105):
- AAR2 (AAR2 splicing factor)
- ACTR3 (actin related protein 3)
- ANAPC1 (anaphase promoting complex subunit 1)
- ANAPC2 (anaphase promoting complex subunit 2)
- ANAPC4 (anaphase promoting complex subunit 4)
- ANAPC7 (anaphase promoting complex subunit 7)
- ANXA4 (annexin A4)
- ANXA8 (annexin A8)
- ANXA8L1 (annexin A8 like 1)
- ARF4 (ARF GTPase 4)
- BICD2 (BICD cargo adaptor 2)
- BORA (BORA aurora kinase A activator)
- BSG (basigin (Ok blood group))
- CA2 (carbonic anhydrase 2)
- CAPZA2 (capping actin protein of muscle Z-line subunit alpha 2)
- CCNA2 (cyclin A2)
- CCNB1 (cyclin B1)
- CCNB2 (cyclin B2)
- CCNO (cyclin O)
- CCP110 (centriolar coiled-coil protein 110)
- CDC23 (cell division cycle 23)
- CDC25C (cell division cycle 25C)
- CDC27 (cell division cycle 27)
- CDK1 (cyclin dependent kinase 1)
- CDK17 (cyclin dependent kinase 17)
- CDK5 (cyclin dependent kinase 5)
- CDKN1B (cyclin dependent kinase inhibitor 1B)
- CDKN1C (cyclin dependent kinase inhibitor 1C)
- CEP290 (centrosomal protein 290)
- CEP76 (centrosomal protein 76)
- CEP97 (centrosomal protein 97)
- CKS1B (CDC28 protein kinase regulatory subunit 1B)
- CKS2 (CDC28 protein kinase regulatory subunit 2)
- CORO1C (coronin 1C)
- CPS1 (carbamoyl-phosphate synthase 1)
- DDX5 (DEAD-box helicase 5)
- DYNC1H1 (dynein cytoplasmic 1 heavy chain 1)
- EFTUD2 (elongation factor Tu GTP binding domain containing 2)
- EIF4A1 (eukaryotic translation initiation factor 4A1)
- ERCC6L (ERCC excision repair 6 like DNA helicase)
- ESPL1 (extra spindle pole bodies like 1, separase)
- EZR (ezrin)
- FOLR1 (folate receptor alpha)
- GDI2 (GDP dissociation inhibitor 2)
- GNAI2 (G protein subunit alpha i2)
- GNB1 (G protein subunit beta 1)
- GNB2 (G protein subunit beta 2)
- GNB4 (G protein subunit beta 4)
- HAUS1 (HAUS augmin like complex subunit 1)
- HAUS5 (HAUS augmin like complex subunit 5)
- HAUS8 (HAUS augmin like complex subunit 8)
- HNRNPA1 (heterogeneous nuclear ribonucleoprotein A1)
- HNRNPA1L2 (heterogeneous nuclear ribonucleoprotein A1 like 2)
- HNRNPU (heterogeneous nuclear ribonucleoprotein U)
- IDE (insulin degrading enzyme)
- IQGAP1 (IQ motif containing GTPase activating protein 1)
- KNSTRN (kinetochore localized astrin (SPAG5) binding protein)
- MAD1L1 (mitotic arrest deficient 1 like 1)
- MISP (mitotic spindle positioning)
- NEXN (nexilin F-actin binding protein)
- NSUN2 (NOP2/Sun RNA methyltransferase 2)
- NUP214 (nucleoporin 214)
- PALM2AKAP2 (PALM2 and AKAP2 fusion)
- PDLIM7 (PDZ and LIM domain 7)
- PGK1 (phosphoglycerate kinase 1)
- PHGDH (phosphoglycerate dehydrogenase)
- PKM (pyruvate kinase M1/2)
- PKMYT1 (protein kinase, membrane associated tyrosine/threonine 1)
- PLK1 (polo like kinase 1)
- PPIA (peptidylprolyl isomerase A)
- PPL (periplakin)
- PPP1CA (protein phosphatase 1 catalytic subunit alpha)
- PPP1R12A (protein phosphatase 1 regulatory subunit 12A)
- PRPF8 (pre-mRNA processing factor 8)
- PRRC1 (proline rich coiled-coil 1)
- RAI14 (retinoic acid induced 14)
- RANBP2 (RAN binding protein 2)
- RANGAP1 (Ran GTPase activating protein 1)
- RGPD8 (RANBP2 like and GRIP domain containing 8)
- SERPINB5 (serpin family B member 5)
- SKP1 (S-phase kinase associated protein 1)
- SKP2 (S-phase kinase associated protein 2)
- SLX4 (SLX4 structure-specific endonuclease subunit)
- SNRNP200 (small nuclear ribonucleoprotein U5 subunit 200)
- SNRNP40 (small nuclear ribonucleoprotein U5 subunit 40)
- SPAG5 (sperm associated antigen 5)
- SPAG9 (sperm associated antigen 9)
- SPECC1 (sperm antigen with calponin homology and coiled-coil domains 1)
- SPRR2A (small proline rich protein 2A)
- SPRR2B (small proline rich protein 2B)
- SPRR2E (small proline rich protein 2E)
- SPTBN2 (spectrin beta, non-erythrocytic 2)
- SSBP1 (single stranded DNA binding protein 1)
- STXBP4 (syntaxin binding protein 4)
- SUMO1 (small ubiquitin like modifier 1)
- SVIL (supervillin)
- TJP1 (tight junction protein 1)
- TMOD3 (tropomodulin 3)
- TOPBP1 (DNA topoisomerase II binding protein 1)
- TRIM29 (tripartite motif containing 29)
- TRIOBP (TRIO and F-actin binding protein)
- TYMP (thymidine phosphorylase)
- UBC (ubiquitin C)
- WDCP (WD repeat and coiled coil containing)
- WEE1 (WEE1 G2 checkpoint kinase)

Gene set: KIF24
kinesin family member 24. Kinesins, such as KIF24, are microtubule-dependent ATPases that function as molecular motors. They play important roles in intracellular vesicle transport and cell division (summary by Venturelli et al., 2010 [PubMed 20670673]).[supplied by OMIM, Feb 2011] (NCBI Entrez Gene Database, 347240)
Link: http://www.ncbi.nlm.nih.gov/gene/347240
